Organism: Homo sapiens
Source: Enrichr library PFOCR Pathways 2023
Set type: genes read from a pathway figure of a published paper
Resource: https://pfocr.wikipathways.org/

Genes (16):
- ACLY (ATP citrate lyase)
- FES (FES proto-oncogene, tyrosine kinase)
- STEAP3 (STEAP3 metalloreductase)
- SC5D (sterol-C5-desaturase)
- LCAT (lecithin-cholesterol acyltransferase)
- PCBP1 (poly(rC) binding protein 1)
- ACACA (acetyl-CoA carboxylase alpha)
- HMGCR (3-hydroxy-3-methylglutaryl-CoA reductase)
- EBP (EBP cholestenol delta-isomerase)
- NSDHL (NAD(P) dependent 3-beta-hydroxysteroid dehydrogenase NSDHL)
- TM7SF2 (transmembrane 7 superfamily member 2)
- HEPH (hephaestin)
- GPAM (glycerol-3-phosphate acyltransferase, mitochondrial)
- HAMP (hepcidin antimicrobial peptide)
- NCOA4 (nuclear receptor coactivator 4)
- LOX (lysyl oxidase)

Gene list: PMC6315991 F1
Study: PMC6315991
